Nef Mediated CD8 Down-regulation
Homo sapiens, Harmonizome dataset Reactome Pathways 2014

Link: http://www.reactome.org/PathwayBrowser/#/R-HSA-182218
Set type: pathway

Genes (7):
AP2B1, AP2M1, ATP6V1H, AP2A1, AP2S1, AP2A2, CD8B
